Set: Sudan ebolavirus nucleoprotein (gene: NP)
Species: Homo sapiens
Database: Enrichr library Virus-Host PPI P-HIPSTer 2020
Set type: human proteins that interact, or are predicted to interact, with a virus or viral protein
Resource: http://phipster.org/

Genes (22):
- YWHAQ (tyrosine 3-monooxygenase/tryptophan 5-monooxygenase activation protein theta)
- PAICS (phosphoribosylaminoimidazole carboxylase and phosphoribosylaminoimidazolesuccinocarboxamide synthase)
- YWHAB (tyrosine 3-monooxygenase/tryptophan 5-monooxygenase activation protein beta)
- GRB2 (growth factor receptor bound protein 2)
- YWHAH (tyrosine 3-monooxygenase/tryptophan 5-monooxygenase activation protein eta)
- EP300 (EP300 lysine acetyltransferase)
- CTNNB1 (catenin beta 1)
- STAT1 (signal transducer and activator of transcription 1)
- TRIM28 (tripartite motif containing 28)
- SRC (SRC proto-oncogene, non-receptor tyrosine kinase)
- YWHAG (tyrosine 3-monooxygenase/tryptophan 5-monooxygenase activation protein gamma)
- VARS1 (valyl-tRNA synthetase 1)
- BAG3 (BAG cochaperone 3)
- STAT3 (signal transducer and activator of transcription 3)
- ATM (ATM serine/threonine kinase)
- HSPA4 (heat shock protein family A (Hsp70) member 4)
- SFN (stratifin)
- YWHAE (tyrosine 3-monooxygenase/tryptophan 5-monooxygenase activation protein epsilon)
- MSN (moesin)
- ARHGEF4 (Rho guanine nucleotide exchange factor 4)
- CLTC (clathrin heavy chain)
- YWHAZ (tyrosine 3-monooxygenase/tryptophan 5-monooxygenase activation protein zeta)
